Organism: Gallus gallus
Source: Gene Ontology annotations
Aspect: cellular component
Evidence codes: IBA biological aspect of ancestor

Genes annotated directly (2):
- BECN1 (beclin 1): part of, IBA
- PIK3R4 (phosphoinositide-3-kinase regulatory subunit 4): part of, IBA

GO term: phosphatidylinositol 3-kinase complex, class III, type I
A class III phosphatidylinositol 3-kinase complex that is involved in autophagy. In budding yeast, this complex consists of Vps30p, Vps34p, Apg14p and Vps15p.
Identifier: GO:0034271
Synonyms: autophagy-specific phosphatidylinositol 3-kinase (PtdIns3K) complex
Parent terms: is a phosphatidylinositol 3-kinase complex, class III
